# Leukemia, Lymphocytic, Chronic, B-Cell

Organism: Homo sapiens
Source: Harmonizome dataset dbGAP Gene-Trait Associations
Set type: trait
Association: gene-trait associations curated from genetic association studies
Measurement: genetic association by data aggregation from genome-wide association and other genetic association studies

Genes (10):
- IRF4 (interferon regulatory factor 4)
- ACOXL (acyl-CoA oxidase like)
- SP110 (SP110 nuclear body protein)
- SP140 (SP140 nuclear body protein)
- FARP2 (FERM, ARH/RhoGEF and pleckstrin domain protein 2)
- PRKD2 (protein kinase D2)
- PPP2R5E (protein phosphatase 2 regulatory subunit B'epsilon)
- CPEB1 (cytoplasmic polyadenylation element binding protein 1)
- CENPF (centromere protein F)
- DISC1 (DISC1 scaffold protein)
